bladder disease
Mus musculus, Rat Genome Database disease ontology annotations

A urinary system disease that is located in the bladder.

Identifier: DOID:365
Synonyms: bladder diseases; urinary bladder disease; urinary bladder diseases
Parent terms: is a urinary system disease
Child terms with annotated genes: overactive bladder syndrome (13); bladder exstrophy (3); congenital megabladder (1); bladder diverticulum (4); bladder calculus (1); neurogenic bladder (17); urinary schistosomiasis (4); bladder neck obstruction (16); cystitis (57); female stress incontinence (1); Diabetic Cystopathy (3); Cystocele (3); Urinary Bladder Reperfusion Injury (1); Urinary Bladder Neoplasm (4712); cystinuria (6); vesicoureteral reflux (102)
Further genes annotated only to more specific terms: 4837
Evidence codes: IMP mutant phenotype; ISO sequence orthology

Genes annotated directly (11):
- Ngf (nerve growth factor): IMP PMID:15448108
- Timp3 (tissue inhibitor of metalloproteinase 3): ISO from CTD PMID:23527093
- Rassf1 (Ras association (RalGDS/AF-6) domain family member 1): ISO from CTD PMID:23527093
- Rgs2 (regulator of G-protein signaling 2): treatment, ISO PMID:19689474
- Slc18a3 (solute carrier family 18 (vesicular monoamine), member 3): ISO PMID:17229408
- Vip (vasoactive intestinal polypeptide): ISO from CTD PMID:18299998
- Ins2 (insulin II): ISO from CTD PMID:2055425
- Rgs3 (regulator of G-protein signaling 3): treatment, ISO PMID:19689474
- Fgf2 (fibroblast growth factor 2): ISO PMID:17763394
- Rgs4 (regulator of G-protein signaling 4): treatment, ISO PMID:19689474
- Chrm3 (cholinergic receptor, muscarinic 3, cardiac): ISO PMID:17922784; ISO from CTD PMID:22077972
